Organism: Homo sapiens
Source: DISEASES (Jensen lab), knowledge channel; confidence from 1 to 5

Genes annotated directly: confidence 5, MedlinePlus (5):
DLAT, PDHA1, PDHB, PDHX, PDP1

Term: pyruvate decarboxylase deficiency
A carbohydrate metabolic disorder characterized by the buildup of lactic acid in the body and a variety of neurological problems and caused by a deficiency of one of the three enzymes in the pyruvate dehydrogenase complex.
Identifier: DOID:3649
Synonyms: ataxia with lactic acidosis; ataxia with lactic acidosis I; deficiency of pyruvic dehydrogenase; intermittent ataxia with abnormal pyruvate metabolism; intermittent ataxia with pyruvate dehydrogenase deficiency; intermittent ataxia with pyruvate dehydrogenase, or decarboxylase deficiency
Parent terms: is a carbohydrate metabolic disorder; is a mitochondrial metabolism disease; is a Pyruvate Metabolism, Inborn Errors; is a Metabolic Brain Diseases, Inborn; is a X-Linked Intellectual Developmental Disorders
